# epibranchial field

Organism: Danio rerio
Source: Alliance of Genome Resources curated wild-type expression
Aspect: zebrafish anatomy

Neurogenic field fated to develop into an epibranchial placode.

Genes expressed here (6):
- sox3 (SRY-box transcription factor 3): (Gastrula:90%-epiboly, RNA in situ) PMID:17222818; (Pharyngula:Prim-5, RNA in situ) PMID:17222818; 10 more
- pax8 (paired box 8): (Segmentation:1-4 somites, RNA in situ) PMID:23078916; (Segmentation:5-9 somites, RNA in situ) PMID:21215261
- phox2a (paired like homeobox 2A): (Segmentation:14-19 somites, RNA in situ) PMID:18572157
- foxi1 (forkhead box i1): (Pharyngula:Prim-5, RNA in situ) PMID:12736211; (Pharyngula:Prim-5, RNA in situ) PMID:17222818; 5 more
- pax2a (paired box 2a): (Segmentation:10-13 somites, RNA in situ) PMID:23078916; (Segmentation:5-9 somites, RNA in situ) PMID:23078916; 3 more
- dlx3b (distal-less homeobox 3b): (Segmentation:1-4 somites, RNA in situ) PMID:17222818

Identifier: ZFA:0007061
Synonyms: epibranchial fields
Parent terms: is a neurogenic field
